# vH ionocyte

Organism: Danio rerio
Source: Alliance of Genome Resources curated wild-type expression
Aspect: zebrafish anatomy

Integument ionocyte rich in vacuolar-type H+ ATPase and carbonic anhydrase.

Genes expressed here (12):
- aqp1a.1 (aquaporin 1 (Colton blood group) a, tandem duplicate 1): (Larval:Protruding-mouth, RNA in situ) PMID:26287615
- atp6v1aa (ATPase H+ transporting V1 subunit Aa): (Larval:Protruding-mouth, RNA in situ) PMID:21104292; (Larval:Protruding-mouth, RNA in situ) PMID:16148031; 4 more
- atp6v1ab (ATPase H+ transporting V1 subunit Ab): (Hatching:Long-pec, immunohistochemistry) PMID:24205060
- ca15a (carbonic anhydrase XVa): (Hatching:Long-pec, RNA in situ) PMID:23565095; (Larval:Days 7-13, immunohistochemistry) PMID:23565095
- ca2 (carbonic anhydrase 2): (Hatching:Long-pec, RNA in situ) PMID:23565095; (Larval:Days 7-13, immunohistochemistry) PMID:23565095
- ednraa (endothelin receptor type Aa): (Larval:Protruding-mouth, RNA in situ) PMID:24424055
- esrra (estrogen related receptor alpha): (Larval:Protruding-mouth, RNA in situ) PMID:26911965
- mir200b (microRNA 200b): (Larval:Protruding-mouth, RNA in situ) PMID:19332888
- slc12a10.2 (solute carrier family 12 member 10, tandem duplicate 2): (Larval:Protruding-mouth, RNA in situ) PMID:21104292
- slc4a1b (solute carrier family 4 member 1b (Diego blood group)): (Hatching:Long-pec, immunohistochemistry) PMID:21123736; (Larval:Day 5, immunohistochemistry) PMID:21123736
- slc9a3.2 (solute carrier family 9 member A3, tandem duplicate 2): (Hatching:Long-pec, immunohistochemistry) PMID:23565095; (Adult, RNA in situ) PMID:17913841; 1 more
- trpv6 (transient receptor potential cation channel, subfamily V, member 6): (Larval:Protruding-mouth, RNA in situ) PMID:21104292

Identifier: ZFA:0005327
Parent terms: is a integument ionocyte; part of integument
